Organism: Xenopus laevis
Source: Gene Ontology annotations
Aspect: cellular component
Evidence codes: IEA electronic annotation

Genes annotated directly: part of, IEA (6):
fga.S, fgg.L, fga.L, fgg.S, fgb.S, fgb.L

GO term: fibrinogen complex
A highly soluble, elongated protein complex found in blood plasma and involved in clot formation. It is converted into fibrin monomer by the action of thrombin. In the mouse, fibrinogen is a hexamer, 46 nm long and 9 nm maximal diameter, containing two sets of nonidentical chains (alpha, beta, and gamma) linked together by disulfide bonds.
Identifier: GO:0005577
Synonyms: fibrinogen
Parent terms: is a extracellular protein-containing complex
